collagen binding involved in cell-matrix adhesion (GO:0098639)
Rattus norvegicus, miEAA, GO Annotations indirect mature

microRNAs (2):
rno-miR-124-3p, rno-miR-29b-3p
